Gene list: ubiquitin-like protein ligase activity (GO:0061659)
Species: Drosophila melanogaster
Database: FlyEnrichr library GO Molecular Function 2018
Set type: genes annotated to a Gene Ontology molecular function

Genes (75):
- APC10 (Anaphase Promoting Complex subunit 10)
- APC7 (Anaphase Promoting Complex subunit 7)
- ari-1 (ariadne 1)
- ari-2 (ariadne 2)
- brat (brain tumor)
- Cbl (Cbl proto-oncogene)
- Cdc16 (Cell division cycle 16)
- Cdc23 (Cell division cycle 23)
- Cdc27 (Cell division cycle 27)
- CG12362 (uncharacterized protein)
- CG12520 (uncharacterized protein)
- CG13344 (uncharacterized protein)
- CG15412 (uncharacterized protein)
- CG15814 (uncharacterized protein)
- CG18605 (uncharacterized protein)
- CG2681 (uncharacterized protein)
- CG32369 (uncharacterized protein)
- CG33144 (uncharacterized protein)
- CG4238 (uncharacterized protein)
- CG44271 (uncharacterized protein)
- CG5003 (uncharacterized protein)
- CG6923 (uncharacterized protein)
- CG7694 (uncharacterized protein)
- Cul1 (Cullin 1)
- Cul2 (Cullin 2)
- Cul3 (Cullin 3)
- Cul4 (Cullin 4)
- Cul5 (Cullin 5)
- Cul6 (Cullin 6)
- dgrn (degringolade)
- Diap1 (Death-associated inhibitor of apoptosis 1)
- Diap2 (Death-associated inhibitor of apoptosis 2)
- dx (deltex)
- eff (effete)
- fzr (fizzy-related)
- fzy (fizzy)
- gol (goliath)
- gzl (godzilla E3 ubiquitin protein ligase)
- Hakai (hakai)
- Hecw (Hecw ubiquitin protein ligase)
- Herc4 (HECT and RLD domain containing E3 ubiquitin ligase 4)
- HUWE1 (HECT, UBA and WWE domain containing E3 ubiquitin protein ligase 1)
- hyd (hyperplastic discs)
- ida (imaginal discs arrested)
- Iru (Iruka)
- lmgA (lemming A)
- Ltn1 (Listerin E3 ubiquitin protein ligase 1)
- LUBEL (Linear Ubiquitin E3 ligase)
- lwr (lesswright)
- mib1 (mind bomb 1)
- mr (morula)
- msl-2 (male-specific lethal 2)
- Nedd4 (Nedd4)
- neur (neuralized)
- park (parkin)
- Pli (Pellino)
- POSH (Plenty of SH3s)
- Roc1a (Regulator of cullins 1a)
- Roc1b (Regulator of cullins 1b)
- Roc2 (Regulator of cullins 2)
- shtd (shattered)
- sina (seven in absentia)
- sinah (sina homologue)
- sip3 (septin interacting protein 3)
- Skp2 (S-phase kinase-associated protein 2)
- Slip1 (SLo interacting protein 1)
- Smurf (SMAD specific E3 ubiquitin protein ligase)
- STUB1 (STIP1 homology and U-box containing protein 1)
- Su(dx) (Suppressor of deltex)
- tn (thin)
- Topors (Topoisomerase I-interacting protein)
- Ube3a (Ubiquitin protein ligase E3A)
- Ubr1 (Ubr1 ubiquitin ligase)
- Ubr3 (Ubr3 ubiquitin ligase)
- wech (wech)
